GO term: L-pipecolate oxidase activity
Species: Rattus norvegicus
Database: Gene Ontology annotations
Description: Catalysis of the reaction: L-pipecolate + O2 = 2,3,4,5-tetrahydropyridine-2-carboxylate + H2O2 + H+. Delta1-piperideine-6-carboxylate is also known as 2,3,4,5-tetrahydropyridine-2-carboxylate.
Identifier: GO:0050031
Parent terms: is a oxidoreductase activity, acting on the CH-NH group of donors, oxygen as acceptor
Aspect: molecular function
Evidence codes: ISO sequence orthology

Genes annotated directly (1):
- Pipox (pipecolic acid and sarcosine oxidase): enables, ISO
